# DMRT2 (doublesex and mab-3 related transcription factor 2)

Organism: Homo sapiens
Source: ChEA3 tissue library, all tissues
Content: genes co-expressed with the factor in samples of this tissue

Co-expressed genes (300):
HMGB1P39, RP1-152L7.8, STX4, IRX6, RPS26P52, RP11-349N19.2, ZNF665, CNEP1R1, HTR3C, WDR12, PMS1, FABP5P11, RP11-5P18.10, PITX3, SPC25, ADAMTS4, CDC42P5, CTD-3105H18.16, PSMC1, FGF22, CTC-448F2.6, RP11-429P3.2, RAD51C, RAD1P1, MGAT4D,
PCDHA4, KIF11, RXYLT1, MAPKAPK5, RP13-104F24.1, COX6B2, RP11-545A16.3, CYP51A1P3, RP11-586D19.1, CNKSR3, RP11-325O24.2, OPHN1, ACADL, EMC9, TTC7B, POU3F2, SLC26A5, SLC60A2, C1orf146, DPPA2, RP11-989E6.13, ARMC10, ABC7-42404400C24.1, RBM17, P2RX6,
ADO, SBDS, IGF2BP3, DAND5, RP11-793H13.10, SPACA9, CNTN4, RP11-804M7.1, PPARD, RPL23AP91, PPP1R11, RP11-331G2.6, PNRC2P1, RP11-340I6.6, LYRM2, CLN3, CALCB, RP11-460I13.6, INSRR, GTF2E1, SP9, KAZN, OR1X1P, DNAJC5G, SPACA6,
SRPK3, RP11-12A20.6, SLC47A1, RP5-1063M23.3, PEX26, SYNPO2L, ESRRG, HES1, CAPS, FAXDC2, RPS4XP14, RAD54B, HSPE1P10, RASGRP3, TRMT10C, ORC4, SLC29A4, KIFC1, ABCA5, EIF3KP3, MILR1, NUTM2A, ADAP1, POFUT4, CDH15,
TMEM229A, ZNF780B, AC073551.1, HPS6, C4orf36, EPB41L4B, CDS1, SYTL1, ABHD17B, SEMA6C, AARS2, CH17-385C13.2, HLA-V, THEM4, KANK4, PAX1, FCAMR, CYP2F1, SS18L1, TCEAL9, HSP90AA1, MTATP8P2, BRI3BP, PDZK1P1, HLA-DQB2,
SOX2, RP1-37E16.12, NUPR1, TMC2, SPRY1, SIN3B, VSTM1, DMBT1L1, TMEM65, P3H1, TNNT3, PTH, RP11-529H22.1, ETF1P2, SLC9B1, MTND5P12, NMT1, GZF1, TGM5, CDK8, SETD7, KLHL41, RP11-626I20.1, GIPC2, CNPY1,
SLN, VEZF1, ABCB10, FAM27E3, RPSAP66, YIPF4, MYL1, RP11-334E6.2, CYBRD1, POU2F3, RP11-424C20.2, BNC1, DPF3, SYPL2, HMGN2P18, TNNC2, MNS1, ANKRD30BP2, LPIN1, LCT, CALML6, HNMT, RP11-216M21.1, ZBED10P, ASCL4,
CASQ1, VGLL2, TNNI2, SMTNL1, RP3-497J21.1, RP11-290L7.3, AC037459.4, AC079248.1, ARHGEF15, RP11-766F14.2, ANAPC15, SCN4A, TAF8, CFAP68, SMTNL2, ALPK3, MYBPC1, RYR1, CYGB, ZNF585B, VPS50, CATSPERD, ATP2A1, SDR16C6P, EPN1,
CA3, TMEM167B, KIAA1755, TRIM54, PPM1L, RBM47, TXLNB, TCP1P1, AC004953.1, FXR2, RCN2, AC069542.1, ZNF423, MYOZ1, ERCC6L2, KREMEN1, PPP1R3C, CACNG6, FAM238B, OGFOD1, RP11-844P9.2, PYGM, GRIA4, SRSF10P1, RP11-822E23.6,
WT1, ACAT1, STAC3, MYBPC2, PRKAA1, BORCS8, CCK, MAPK12, PIBF1, POU2AF1, MYOT, PKD2L2, TRAK1, KCNG1, HSPB2-C11orf52, NAA35, BOK, FANCD2OS, RAPGEF3, TRDN, PIERCE2, C15orf40, SGCA, ACTA1, ADSS1,
UPK3B, AC002310.11, OBSCN, MROH7, RP5-1065J22.4, HSPB6, EXD1, GPD1, SMO, LATS2, CKM, PRR36, HOXC5, MYOZ3, MRPL42, MYH3, ZNF222, CACNG1, SCAND2P, SRL, FOCAD, FOXA2, RAB5IF, ZNF490, DNAH2,
HECTD2, ZSCAN31, TMOD4, CYP4B1, DCAF6, FITM1, MYF6, GHSR, SDR42E1, MYADML2, MYLK2, SMAD5, EFHB, SLC25A16, PRDM11, ENO3, DHRS7C, AMPD1, ZNF454, METTL2A, FHL1, RGS12, FAM227A, PROB1, CEBPZOS
